# abnormal cochlear hair cell stereociliary bundle morphology

Organism: Mus musculus (genes given as human orthologs)
Source: Harmonizome dataset MPO Gene-Phenotype Associations
Set type: phenotype
Association: gene-phenotype associations from phenotyping studies of knockout mice
Measurement: association by various assays depending on phenotype

any structural anomaly or disruption of the typical pattern of arrangement of mechanosensitive hair bundles which are composed of thick long microvilli (stereocilia) and are located at the apical end of cochlear inner and outer hair cells (Mammalian Phenotype Ontology, MP_0004521)

Genes (65):
ACTG1, ADGRV1, ATOH1, ATP2B2, ATP8B1, BBS1, BBS4, CACNA1D, CASP3, CDH23, CELSR1, CLDN14, CLDN9, CLIC5, CLRN1, DCHS1, DVL3, ELMOD1, EPS8, EPS8L2, ESPN, EYA1, FAT4, FGFR1, FSCN2,
GFI1, GRXCR1, HR, IGF1R, JAG2, LHFPL5, LOC102723475, LRP6, LRTOMT, MIR96, MKKS, MKS1, MSRB3, MYO15A, MYO6, MYO7A, NR2F1, OTOF, PAX8, PCDH15, PDZD7, POU4F3, PTK7, PTPRQ, RDX,
SCRIB, SEC24B, SLC26A4, STRC, SYNJ2, TECTA, TMC1, TMPRSS3, TRIOBP, TSHR, USH1C, USH1G, VANGL1, VANGL2, WHRN

Link: http://www.informatics.jax.org/searches/Phat.cgi?id=MP:0004521
